Disease: Microcephalic primordial dwarfism syndrome with combined immunodeficiency due to PRIM1 deficiency
Species: Homo sapiens
Database: Orphanet rare diseases and associated genes
Identifier: ORPHA:718037
Parent terms: is a Microcephalic primordial dwarfism; is a Syndrome with combined immunodeficiency

Associated genes (1):
- PRIM1 (DNA primase subunit 1): disease-causing germline mutation(s), PMID:33060134 PMID:38773012
